# decreased susceptibility to Riboviria infection induced morbidity/mortality

Organism: Mus musculus (genes given as human orthologs)
Source: Harmonizome dataset MGI Mouse Phenotype Associations 2023
Set type: phenotype
Association: gene-phenotype associations from phenotyping studies of knockout mice
Measurement: association by various assays depending on phenotype

decreased likelihood that an organism will display the expected moribund state caused by a Riboviria iinfection or from components of or toxins produced by a virus from this Realm (Medical Subject Headings)

Genes (10):
- CD274 (CD274 molecule)
- CXCR3 (C-X-C motif chemokine receptor 3)
- LSM3 (LSM3 homolog, U6 small nuclear RNA and mRNA degradation associated)
- OTUD3 (OTU deubiquitinase 3)
- USP21 (ubiquitin specific peptidase 21)
- TLR3 (toll like receptor 3)
- PIAS1 (protein inhibitor of activated STAT 1)
- MARCHF5 (membrane associated ring-CH-type finger 5)
- YTHDF3 (YTH N6-methyladenosine RNA binding protein F3)
- TRIM40 (tripartite motif containing 40)
